Organism: Homo sapiens
Source: miEAA, GO Annotations indirect mature

microRNAs (213):
hsa-miR-4747-5p hsa-miR-4283 hsa-let-7b-5p hsa-miR-452-5p hsa-miR-6752-3p hsa-miR-891a-3p hsa-miR-3185 hsa-miR-34a-5p hsa-miR-7703 hsa-miR-510-5p hsa-miR-6780a-5p hsa-miR-361-3p hsa-miR-6516-5p hsa-miR-548g-3p hsa-miR-6778-3p hsa-miR-3916 hsa-miR-203b-3p hsa-miR-4768-3p hsa-miR-3202 hsa-miR-6805-5p hsa-miR-7854-3p hsa-miR-3155b hsa-miR-6832-3p hsa-miR-3120-5p hsa-miR-29a-5p
hsa-miR-6787-3p hsa-miR-590-3p hsa-miR-92b-3p hsa-miR-1306-5p hsa-miR-15b-3p hsa-miR-7160-5p hsa-miR-1255a hsa-miR-30b-3p hsa-miR-6888-3p hsa-miR-296-3p hsa-miR-6847-5p hsa-miR-193b-3p hsa-miR-19b-3p hsa-miR-30c-1-3p hsa-miR-92a-2-5p hsa-miR-6747-3p hsa-miR-4478 hsa-miR-378a-5p hsa-miR-940 hsa-miR-92a-3p hsa-miR-550b-2-5p hsa-let-7e-5p hsa-miR-4695-3p hsa-miR-361-5p hsa-miR-4695-5p
hsa-miR-877-3p hsa-miR-5001-3p hsa-miR-1273h-5p hsa-miR-6836-3p hsa-miR-8062 hsa-miR-6512-3p hsa-miR-4722-3p hsa-miR-6875-3p hsa-miR-6884-5p hsa-miR-4793-3p hsa-miR-1247-3p hsa-miR-1910-3p hsa-miR-7-5p hsa-miR-615-3p hsa-miR-1297 hsa-miR-6765-3p hsa-miR-508-5p hsa-miR-139-5p hsa-miR-5584-3p hsa-miR-1301-3p hsa-miR-204-5p hsa-miR-6849-3p hsa-miR-5186 hsa-miR-18b-5p hsa-miR-3689b-3p
hsa-miR-5196-5p hsa-miR-892c-3p hsa-miR-484 hsa-miR-5571-5p hsa-miR-1227-3p hsa-miR-3179 hsa-miR-660-3p hsa-miR-4772-5p hsa-miR-1255b-5p hsa-miR-211-5p hsa-miR-377-5p hsa-miR-6779-5p hsa-miR-196a-5p hsa-miR-455-3p hsa-miR-6791-3p hsa-miR-26b-5p hsa-miR-3622b-3p hsa-miR-2467-3p hsa-miR-1343-3p hsa-miR-541-3p hsa-miR-3155a hsa-miR-6893-5p hsa-miR-623 hsa-miR-654-5p hsa-miR-4676-3p
hsa-miR-331-3p hsa-miR-4710 hsa-miR-7977 hsa-miR-6769b-5p hsa-miR-4257 hsa-miR-4638-5p hsa-miR-4772-3p hsa-miR-4289 hsa-miR-3664-3p hsa-miR-219a-2-3p hsa-miR-298 hsa-miR-100-5p hsa-miR-551b-5p hsa-miR-1827 hsa-miR-3125 hsa-miR-4722-5p hsa-miR-6736-3p hsa-miR-5693 hsa-miR-939-3p hsa-miR-4279 hsa-miR-3689c hsa-miR-7855-5p hsa-miR-3622a-3p hsa-miR-6511a-5p hsa-miR-6807-5p
hsa-miR-6808-5p hsa-miR-4468 hsa-miR-27a-3p hsa-miR-143-5p hsa-miR-4433a-3p hsa-miR-6829-3p hsa-miR-6499-3p hsa-miR-23a-5p hsa-miR-3689a-3p hsa-miR-6783-3p hsa-miR-23b-5p hsa-miR-2909 hsa-miR-26a-5p hsa-miR-212-5p hsa-miR-744-5p hsa-miR-6757-5p hsa-miR-4735-3p hsa-miR-6846-5p hsa-miR-665 hsa-miR-4284 hsa-miR-6715b-3p hsa-miR-21-5p hsa-miR-4659a-3p hsa-miR-6788-5p hsa-miR-320a-3p
hsa-miR-4446-3p hsa-miR-4755-5p hsa-miR-6852-5p hsa-miR-4738-3p hsa-miR-383-5p hsa-miR-6720-5p hsa-miR-887-5p hsa-miR-222-3p hsa-miR-7158-3p hsa-miR-30a-5p hsa-miR-2681-5p hsa-miR-935 hsa-miR-6727-3p hsa-miR-4465 hsa-miR-485-5p hsa-miR-6134 hsa-miR-1304-3p hsa-miR-4293 hsa-miR-564 hsa-miR-3612 hsa-miR-5690 hsa-miR-3158-3p hsa-miR-7106-3p hsa-miR-34b-3p hsa-miR-18a-5p
hsa-miR-16-5p hsa-miR-4762-5p hsa-miR-1976 hsa-miR-6777-3p hsa-miR-30c-2-3p hsa-miR-892c-5p hsa-miR-4775 hsa-miR-218-5p hsa-miR-27b-3p hsa-miR-6769a-5p hsa-miR-6848-5p hsa-miR-3160-5p hsa-miR-4659b-3p hsa-miR-6890-3p hsa-miR-370-5p hsa-miR-590-5p hsa-miR-6086 hsa-miR-423-3p hsa-miR-4252 hsa-miR-5088-5p hsa-miR-5698 hsa-miR-1-3p hsa-miR-4649-3p hsa-miR-6741-3p hsa-miR-760
hsa-miR-650 hsa-miR-6859-5p hsa-miR-6840-3p hsa-miR-6513-3p hsa-miR-335-5p hsa-miR-3974 hsa-miR-3929 hsa-miR-5006-3p hsa-miR-512-5p hsa-miR-1226-3p hsa-miR-1307-3p hsa-miR-27b-5p hsa-miR-1296-5p

microRNA set: ER-associated misfolded protein catabolic process (GO:0071712)
